crs
Homo sapiens, Harmonizome dataset GeneRIF Biological Term Annotations

Set type: biological term
Association: gene-biological term associations from literature-supported statements describing functions of genes
Measurement: association by literature curation

Genes (26):
APOBEC3G, CCL5, CFTR, EGFR, ERCC2, GJB6, HMGB1, IL22RA2, IL33R, LYZ, MET, OGG1, S100A7, S100A8, S100A9, SCGB1A1, SERBP1, SFTPD, SLPI, SPP1, TLR2, TNF, TRPV4, TSLP, XRCC1,
XRCC3
